Organism: Xenopus tropicalis
Source: Gene Ontology annotations
Aspect: biological process
Evidence codes: IBA biological aspect of ancestor

Genes annotated directly (1):
- gsap (gamma-secretase activating protein): involved in, IBA

GO term: positive regulation of amyloid-beta formation
Any process that activates or increases the frequency, rate or extent of amyloid-beta formation.
Identifier: GO:1902004
Synonyms: positive regulation of beta-amyloid formation; up regulation of beta-amyloid formation; up-regulation of beta-amyloid formation; upregulation of beta-amyloid formation
Parent terms: is a regulation of amyloid-beta formation; is a positive regulation of amyloid precursor protein catabolic process
Regulates: positively regulates amyloid-beta formation
